Prostatic Hyperplasia
Homo sapiens, Harmonizome dataset HuGE Navigator Gene-Phenotype Associations

Set type: phenotype
Association: gene-phenotype associations by automated GWAS curation
Measurement: genetic association by text-mining

Genes (92):
- ACE (angiotensin I converting enzyme)
- ADRA1A (adrenoceptor alpha 1A)
- ADRB3 (adrenoceptor beta 3)
- AGTR1 (angiotensin II receptor type 1)
- AKR1C3 (aldo-keto reductase family 1 member C3)
- AR (androgen receptor)
- ARL11 (ARF like GTPase 11)
- CASC8 (cancer susceptibility 8)
- CCND1 (cyclin D1)
- CCR2 (C-C motif chemokine receptor 2)
- CCR5 (C-C motif chemokine receptor 5)
- CDH1 (cadherin 1)
- CDKN1A (cyclin dependent kinase inhibitor 1A)
- COMT (catechol-O-methyltransferase)
- CRPPA (CDP-L-ribitol pyrophosphorylase A)
- CTBP2 (C-terminal binding protein 2)
- CXCL8 (C-X-C motif chemokine ligand 8)
- CYP11A1 (cytochrome P450 family 11 subfamily A member 1)
- CYP17A1 (cytochrome P450 family 17 subfamily A member 1)
- CYP19A1 (cytochrome P450 family 19 subfamily A member 1)
- CYP1A1 (cytochrome P450 family 1 subfamily A member 1)
- CYP1B1 (cytochrome P450 family 1 subfamily B member 1)
- CYP3A4 (cytochrome P450 family 3 subfamily A member 4)
- CYP3A43 (cytochrome P450 family 3 subfamily A member 43)
- CYP3A5 (cytochrome P450 family 3 subfamily A member 5)
- DAB2IP (DAB2 interacting protein)
- DNMT3B (DNA methyltransferase 3 beta)
- EGFR (epidermal growth factor receptor)
- EHBP1 (EH domain binding protein 1)
- ELAC2 (elaC ribonuclease Z 2)
- ERBB2 (erb-b2 receptor tyrosine kinase 2)
- ESR1 (estrogen receptor 1)
- ESR2 (estrogen receptor 2)
- FGFR1 (fibroblast growth factor receptor 1)
- FGFR2 (fibroblast growth factor receptor 2)
- FGFR4 (fibroblast growth factor receptor 4)
- GLO1 (glyoxalase I)
- GNAS (GNAS complex locus)
- GNMT (glycine N-methyltransferase)
- GSTM1 (glutathione S-transferase mu 1)
- GSTM3 (glutathione S-transferase mu 3)
- GSTP1 (glutathione S-transferase pi 1)
- GSTT1 (glutathione S-transferase theta 1)
- HNF1B (HNF1 homeobox B)
- HSD3B1 (hydroxy-delta-5-steroid dehydrogenase, 3 beta- and steroid delta-isomerase 1)
- IGF1 (insulin like growth factor 1)
- IGFBP3 (insulin like growth factor binding protein 3)
- IL10 (interleukin 10)
- IL10RA (interleukin 10 receptor subunit alpha)
- IL10RB (interleukin 10 receptor subunit beta)
- IL1B (interleukin 1 beta)
- IL1RN (interleukin 1 receptor antagonist)
- IL4 (interleukin 4)
- IL6 (interleukin 6)
- IRX4 (iroquois homeobox 4)
- ITGA6 (integrin subunit alpha 6)
- JAZF1 (JAZF zinc finger 1)
- KLF6 (KLF transcription factor 6)
- KLK3 (kallikrein related peptidase 3)
- LMTK2 (lemur tail kinase 2)
- MC1R (melanocortin 1 receptor)
- MLH1 (mutL homolog 1)
- MMP9 (matrix metallopeptidase 9)
- MSMB (microseminoprotein beta)
- MSR1 (macrophage scavenger receptor 1)
- MTHFR (methylenetetrahydrofolate reductase)
- MTR (5-methyltetrahydrofolate-homocysteine methyltransferase)
- MTRR (5-methyltetrahydrofolate-homocysteine methyltransferase reductase)
- NAT1 (N-acetyltransferase 1)
- NAT2 (N-acetyltransferase 2)
- NFKB1 (nuclear factor kappa B subunit 1)
- NOS2 (nitric oxide synthase 2)
- NOS3 (nitric oxide synthase 3)
- PCA3 (prostate cancer associated 3)
- PON1 (paraoxonase 1)
- PSAP (prosaposin)
- PTGS2 (prostaglandin-endoperoxide synthase 2)
- RFX6 (regulatory factor X6)
- RNASEL (ribonuclease L)
- SERPINA1 (serpin family A member 1)
- SERPINA3 (serpin family A member 3)
- SLC22A3 (solute carrier family 22 member 3)
- SLC6A4 (solute carrier family 6 member 4)
- SRD5A1 (steroid 5 alpha-reductase 1)
- SRD5A2 (steroid 5 alpha-reductase 2)
- TGFB1 (transforming growth factor beta 1)
- TNF (tumor necrosis factor)
- TP53 (tumor protein p53)
- TP53BP1 (tumor protein p53 binding protein 1)
- TYR (tyrosinase)
- UGT1A1 (UDP glucuronosyltransferase family 1 member A1)
- VDR (vitamin D receptor)
